RP5-1115A15.1
Homo sapiens, miEAA, NPInter mature

microRNAs (3):
hsa-miR-135b-5p hsa-miR-371a-3p hsa-miR-7-2-3p
